Organism: Homo sapiens
Source: ChEA3 tissue library, fibroblast
Content: genes co-expressed with the factor in samples of this tissue

Co-expressed genes (300):
SNX9 WIPF1 AEBP1 EMP1 PDGFRB CLMP RASSF8 SH3PXD2B CD109 IL1R1 PPFIBP1 MMP14 SETD7 ARHGAP21 NRP1 COL6A2 MAN1A1 TIMP2 ATP8B2 MYO1D MDFIC CYBRD1 ESYT2 OLFML2B ANPEP
ADAMTS2 RASA3 MYOF ISLR COL6A1 KIRREL1 YAP1 EVC HTRA1 JAK1 MMP2 VIM NFIX FN1 BACE1 TMEM119 ARHGEF40 AHNAK2 ANO6 TNS1 COL6A3 MAP4K4 MXRA5 VSTM4 ZHX3
THBS2 MAPKAPK2 SH3D19 PDGFRA AHNAK KANK2 MYO1E NIBAN2 FBLN2 LRP1 TRAM2 KLF13 IQGAP1 STAT6 SLFN5 LTBP2 PAM ARHGAP35 ADAM12 RAB11FIP5 GAS1 SASH1 GREM2 EMILIN2 RAB3IL1
SERPING1 ZBTB47 KCNK2 FBN1 NOTCH2 KIF13A ERGIC1 PPP1R18 MEDAG PCDHGC3 CD68 SKI SNX29 LRRC32 LAMP1 ELK3 ADCY7 ANTXR1 METRNL PCDHGA12 NID1 ANGPTL2 TBC1D2B FYN TGFBR3
CTSZ XG PCDHGB7 FAM120A MBD2 ITPRIPL2 CTDSP1 AC073621.2 SPON1 CYTH3 CNOT12 AHR MRC2 OSBPL5 EHBP1L1 PLXND1 APLP2 CTDSP2 PLEKHM2 ZFP91 DLST COL16A1 ACVRL1 TRIM8 ITPR3
EGFR TGFBR2 ABHD2 CA12 VASN BGN ABR FAM20B TWIST2 ABL1 SLC9D1 LOXL1 TBX18 TNRC18 DNAJC13 ETS1 IQSEC1 KCTD12 GBE1 RXRA AMOTL1 SLIT3 COL1A2 WDR81 H6PD
ADAMTSL1 FOSL2 ZCCHC24 PLPP3 MXRA7 LRRC15 GREM1 MXRA8 LRP10 PLEC CTSB CACNA1C DENND5A COL3A1 MARVELD1 RECK VGLL3 SNX33 CTSO PALM2AKAP2 GPR68 MME UBL3 KIAA1549L ADGRA2
FRMD6 LAMC1 CLIP2 NDRG1 EMILIN1 RBMS1 C6orf89 FAM180A PPP1R9B SELENON BCL9L LAMB2 GPNMB C1R SCARB2 PACS1 TGFB3 CXCL12 ERF HHIPL1 LAMA4 CEBPB RPS6KA2 MAP3K3 SERTAD2
FKBP10 PTGFR ATP2B4 MYO9B ST3GAL4 NR3C1 RCN3 CSF1 EN1 CIC MEF2D PEA15 FKBP9 VEGFB GNAI2 ITPRIP TLN1 CYP7B1 DNM1 SIRPA DDR2 ARHGEF11 LMNA NFKB1 JCAD
BCL2L2 CAVIN1 PTPN21 COL8A2 TNS2 SYNE3 CAST ITGB5 UBXN6 HDAC7 PDZRN3 STEAP1 ISM1 CHST3 COL5A3 THBD JUN NFE2L1 DIRAS1 RAB31 GSK3B CD276 TGFB1 SAMD4B MPRIP
PARVA TPCN1 NFATC4 SLAMF8 PLXNC1 SBNO2 SMARCA2 RAPGEF1 RHOQ FMOD SRC CTSK ZCCHC14 ZMIZ1 GNA11 TRAK1 CENPB TNFSF12 ZBTB4 SAP30L BLTP2 LOX CHST15 HIVEP2 SNED1
CD99L2 NBR1 SPAG9 KITLG IRX1 CPXM2 ZMYND11 PRRX2 DAB2IP HSPG2 RAB35 CCDC80 COL5A1 GNS RP11-350J20.9 BAHCC1 VDR ITGAV TMEM250 ANTXR2 NUCB1 TEAD1 DAB2 ADCY3 GUCY1A1

Transcription factor: PRRX1 (paired related homeobox 1)
